secondary hyperparathyroidism of renal origin
Danio rerio, Alliance of Genome Resources disease annotations

Identifier: DOID:12465
Synonyms: hyperparathyroidism due to renal insufficiency
Parent terms: is a secondary hyperparathyroidism; is a kidney disease
Evidence codes: IEA electronic annotation

Associated genes (1):
- ptger2a (prostaglandin E receptor 2a (subtype EP2)): marker via orthology, IEA based on Ptger2 (Rno)
